Organism: Homo sapiens
Source: DSigDB
Evidence: ChEMBL activity

Targets (1):
- VDR (vitamin D receptor)

Compound: ZK 159222
